IKZF1 (IKAROS family zinc finger 1)
Homo sapiens, RegNetwork

Targets (17):
AP2M1, CHD3, CTBP1, FGFR4, GTF2B, HDAC1, HDAC2, IKZF2, IKZF3, IKZF4, RBBP8, SAP18, SIN3A, SIN3B, SMARCA4, TBP, UBE2I
